Pathway: mevalonate pathway I
Species: Mus musculus
Database: MouseCyc, ConsensusPathDB

Genes (11):
Nudt12, Idi2, Hmgcs2, Acat2, Idi1, Acat1, Mvd, Pmvk, Mvk, Hmgcs1, Hmgcr
